Gene list: HUT78
Species: Homo sapiens
Database: Harmonizome dataset CCLE Cell Line Gene CNV Profiles
Description: A immortal human blood cell line cell that has the characteristics: Human cell line derived from T cell of a patient with Sezary syndrome. Producing IL-2. TKG0375(Deposited from Tohoku Univ.). (Cell Line Ontology, CLO_0051010)
Set type: cell line
Association: gene-cell line associations by copy number variation of gene across cell lines
Measurement: copy number variation by microarray

High copy number (435):
RAD54L2 IKZF2 LINC01963 MREG ABCA12 FN1 LINC00607 TNP1 IGFBP2 RPL37A SMARCAL1 IGFBP5 PECR TMEM169 MARCHF4 XRCC5 ATIC GPM6A NOTCH1 ASF1A MIR548B MCM9 FAM184A LOC285762 MAN1A1
NUS1 NCKAP5 ROS1 ORM1 BRD7P3 GJA1 TEAD4 SLC35F1 LOC100287632 GOPC DCBLD1 L3MBTL3 HSF2 CEP85L TBC1D32 SERINC1 TAAR3P TAAR1 TAAR2 PLN TMEM244 SAMD3 TMEM200A GTPBP6 PLCXD1
LINC00685 SMLR1 EPB41L2 KIAA0408 MTCL3 AKAP7 GPC6 LMBRD1 C6orf58 CLVS2 FABP7 SMPDL3A TAAR5 TRDN LINC01013 ARG1 CCN2 OR2A4 CTAGE9 MED23 ENPP3 ARHGAP18 THEMIS RNF217-AS1 HDDC2
CENPW RSPO3 PPP2R3B RNF146 ECHDC1 PKIB STX7 TAAR6 TAAR8 TAAR9 SNORD101 SLC18B1 SNORA33 SNORD100 RPS12 KANK1 VNN3P VNN2 VNN1 ENPP1 LAMA2 RNF217 TPD52L1 HEY2 LOC643623
PTPRK COL19A1 SHOX TRMT11 TCF21 LINC01312 LINC00326 IYD SLC25A51P1 ZBTB2 MYCT1 VIP DCPH1 PPP1R14C LINC00102 CD99 CD99P1 XG FBXO5 MTRF1L RGS17 MOXD1 AKAP12 HINT3 RMND1
ULBP3 RAET1E-AS1 RAET1K RAET1G RAET1E RAET1L ULBP1 ULBP2 EPM2A FBXO30 LOC100507557 SHPRH DHRSX ZBED1 SPMAP2 RAB32 KATNA1 PPIL4 SUMO4 ZC3H12D SYNE1 NHSL1-AS1 LOC100507462 CCDC28A ABRACL
REPS1 HECA LRP11 MIR3145 HEBP2 NHSL1 CITED2 LOC645434 MBD5 TBPL1 LOC100132735 NUP43 CCDC170 OLIG3 SLC35D3 NHEG1 IL20RA MTHFD1L PBOV1 ARFGEF3 LOC100128176 LGSN MIR548A2 SLC2A12 UST
ECT2L IL22RA2 TXLNB PCMT1 IFNGR1 ADAT2 FAM157A ENPP4 PLA2G7 SLC25A27 TDRD6 LINC01010 MIR3662 TAB2 ALDH8A1 LOC153910 HIVEP2 GINM1 HMGA1P7 ANKRD66 PEX3 RUNX2 PDE7B FUCA2 KATNBL1P6
ADGB MIR586 LOC285740 MTFR2 BCLAF1 MIR3668 EYA4 ENPP5 CYP39A1 LINC00298 SGK1 RCAN2 VTA1 BEND6 ADGRG6 GRM1 PERP LOC100130476 TNFAIP3 MIR4642 NMBR TNFRSF21 BAG2 RAB23 MAP7
STX11 OPN5 ADGRF4 STXBP5 LINC01277 CD2AP LATS1 SF3B5 CNTNAP2 MEP1A HYMAI PLAGL1 LTV1 ZC2HC1B OPRM1 MRPL14 SLC29A1 TMEM151B MIR4647 SLC35B2 HSP90AB1 DRC5 NFKBIE STXBP5-AS1 MIR4465
SPATS1 LINC03040 TMEM242 PTP4A1 PHF3 ADGRF2P ADGRF1 SAMD5 IPCEF1 MAP3K5 VEGFA COL21A1 PHACTR2 KIAA1586 AARS2 CAPN11 TMEM63B CLIC5 PTCHD4 BMP5 LINC00602 LINC00473 ZNF451 CDC5L SCAF8
HMGCLL1 LINC01512 DST RPS6KA2-IT1 MIR1913 CLDN20 TFB1M ADGRB3 TBXT TFAP2B SASH1 TFAP2D GTPBP2 MRPS18A C6orf118 PDE10A CRISP3 CRISP2 PGK2 RHAG ADGRF5 PEX7 CNKSR3 PRR18 SFT2D1
MPC1 LOC100289495 UTRN MIR3939 RNASET2 KHDRBS2 GTF2H5 MAD2L1BP GUSBP4 CCR6 CEP43 C6orf141 SERAC1 AFDN-DT MEA1 RRP36 KLHDC3 PTCRA PEX6 CNPY3 GNMT CUL7 MRPL2 PPP2R5D SOD2
AHI1-DT NOX3 GPR31 DACT2 WTAP TAGAP RSPH3 MIR3692 TCP1 SNORA29 SNORA20 MRPL18 ACAT2 LOC100129518 DYNLT1 TTBK1 CRIP3 SLC22A7 DLK2 TJAP1 LRRC73 POLR1C YIPF3 XPO5 ZNF318
ABCC10 POLH TULP4 CRISP1 DEFB113 DEFB114 DEFB133 RSPH9 PRIM2 GLYATL3 SYNJ2-IT1 LINC01558 SNX9 DNPH1 SRF CUL9 MIR4466 HCRTR2 GFRAL LINC02901 TIAM2 FNDC1 MAS1 PNLDC1 SLC22A2
LPAL2 AIRN LOC729603 IGF2R SLC22A1 SLC22A3 TEC OSTCP1 DKFZp451B082 PACRG-AS1 CAHM DEFB110 DEFB112 SMOC2 PLG NKAIN2 MIR3918 SYNJ2 TCP10L2 PTK7 PEX39 RPL7L1 ARID1B THBS2 ESR1
MIR514A2 MIR514A3 TBP PDCD2 PSMB1 RPS16P5 TTLL2 KLC4 UNC93A TBCC ATP6V0CP3 BICRAL TCP10L3 QKI MIR5685 ELOVL5 SYTL3 EZR LOC154449 DLL1 MIR4644 SACK1B CILK1 FBXO9 GSTA4
GSTA3 MAP3K4 GSTA7P LINC00242 C6orf120 DYNLT2 PHF10 LINC00574 ERMARD WDR27

Low copy number (1156):
NFKB2, TNP2, PRM1, PRM3, PRM2, HDAC9, CUEDC2, PSD, COL28A1, CASK, LINC00583, LINC01235, CLEC16A, FBXL15, SOCS1, MPDZ, RB1-DT, LURAP1L, TYRP1, NSUN2, NFIB, AKAP8, TMEM65, FER1L6-AS1, DLG2,
LYPLAL1, TGFB2-AS1, RRP15, LINC00210, MIR1258, CWC22, PDK1, DLX2, FKBP7, AKAP8L, DTD1, POU4F3, NDFIP1, SPRY4, GNPDA1, RNF14, PCDH1, LOC729080, HYDIN, TANC1, HNRNPA3, HOXD4, HOXD1, HOXD3, MIR10B,
HAGLR, LINC01116, MIR1246, DCAF17, METTL8, DYNC1I2, GAD1, GORASP2, SLC25A12, SCRN3, CIRSR, SP9, LINC01305, RAPGEF4-AS1, PJVK, TTN-AS1, IFT70A, RBM45, IFT70B, ZMYND19, CDCA7, MAP3K20-AS1, DPH7, LINC01124, SP5,
MIR3128, NFE2L2, UMAD1, CFAP210, PHOSPHO2, PPIG, KLHL23, SSB, METTL5, UBR3, LARS1, TCERG1, GPR151, RBM27, DNAJC10, FRZB, NEUROD1, NUP35, UBE2E3, MIR4437, MIR4473, SPSB4, PCDH12, PPP2R2B-IT1, LYPLAL1-AS1,
TGFB2, ARRDC1-AS1, ARRDC1, ENTPD8, NSMF, MOB4, MARS2, NOXA1, RFTN2, LOC100294145, MTX2, HOXD8, HOXD9, HOXD-AS2, HOXD12, HOXD10, HOXD11, EVX2, HOXD13, CHRNA1, DLX1, MIR602, EHMT1, PLEKHA3, PRKRA,
MRPL41, MAP3K20, MIR561, ZSWIM2, ATF2, MIR933, ATP5MC3, AGPS, NEMP2, COL3A1, ORMDL1, MFSD6, MIR3606, MIR1245A, MIR1245B, ASNSD1, INPP1, PMS1, DIRC1, SLC40A1, MSTN, HIBCH, DNASE2, MIR3129, COL5A2,
KLF1, SYCE2, GCDH, SNORD41, SCN7A, PALM3, DCAF15, PODNL1, IL27RA, RLN3, BRME1, CC2D1A, JUNB, OR7A5, OR7A17, OR7A10, OR7C1, RTBDN, RNASEH2A, PRDX2, GET3, TRIR, ZNF333, TEKTL1, HOOK2,
BEST2, OR7C2, SLC1A6, CERS6-AS1, CASP14, SPC25, DHRS9, KLHL41, BBS5, FASTKD1, PHOSPHO2-KLHL23, MAST1, IER2, STX10, NACC1, HSPD1, LYL1, HSPE1-MOB4, HSPE1, TRMT1, COQ10B, SF3B1, NOTCH3, OLA1, B3GALT1,
GRXCR2, DELE1, MIR639, DNAJB1, NABP1, MIR5197, PNPLA7, ITPRID2, HMHB1, GIPC1, PTGER1, ANKAR, FAM74A3, SPATA31A3, WIPF1, LNPK, CHN1, GPR155, METAP1D, ZNF658, TTN, PDE11A, SP3, ADGRE5, DDX39A,
C2orf66, GTF3C3, LOC100130452, TFPI, GULP1, FAM171B, RFX1, HAT1, LOC100130691, F2RL3, SIN3B, NAB1, GADD45GIP1, RAD23A, AKAP19, DAND5, FARSA, CALR, TTC21B-AS1, LOC100506124, TTC21B, ADGRL1, FBXW9, LOC100507373, ASF1B,
SAMD1, PRKACA, LOC113230, DHPS, MAN2B1, WDR83, WDR83OS, PRELID2, MIR181D, MIR181C, MIR24-2, MIR27A, NANOS3, MIR23AHG, MIR23A, MRI1, C19orf53, YJU2B, ZSWIM4, TNPO2, G6PC2, HACL2, SYDE1, OR1I1, CACNA1A,
EPHX3, BRD4, PCYT1A, TM4SF19, DYNLT2B, TM4SF19-DYNLT2B, YIPF5, NDUFB7, CLEC17A, IFI30, PIK3R2, MYO1B, KCTD16, PPP1R1C, KCNN1, RPL18A, JAK3, SNORA68, ARRDC2, MIR3188, JUND, LITAF, LRRC25, MIR3189, GDF15,
IL12RB1, PGPEP1, LSM4, WIZ, MIR1470, RASAL3, PGLYRP2, RELN, MAP1S, UNC13A, PKN1, ITGA6, CYP4F3, CYP4F22, CCDC150, PCGEM1, OR10H5, CYP4F24P, OR10H3, OR10H4, OR10H1, UCA1, LINC00905, RB1, LINC00661,
OSGEPL1, WDR75, ZNF791, HAUS8, ZNF564, ZNF442, ZNF799, PLAC8L1, DUSP19, NCKAP1, ITGA4, CHERP, NFIX, C19orf44, ARHGAP26-AS1, FAM32A, RAB8A, CIB3, HSH2D, PTGER4P2-CDK2AP2P2, BOLL, ADGRE3, MPV17L2, INSL3, B3GNT3,
MVB12A, BST2, NXNL1, PLVAP, NR2F6, OCEL1, USE1, DDA1, GTPBP3, MRPL34, ANO8, PGLS, SLC27A1, USHBP1, ANKLE1, BABAM1, ABHD8, HOMER3, DDX49, CCDC124, COPE, IQCN, SLC5A5, LOC729966, FCHO1,
MAST3, SSBP4, ISYNA1, ZNF804A, CYBRD1, CT45A1, NIBAN3, ZNF433, CYP4F8, ZNF763, STK17B, ZNF491, ZNF440, ZC3H15, SMIM7, FAM27B, TPM4, ZNF709, GALNT3, ADGRE2, MIR4774, NOSTRIN, EPS15L1, RMI2, CERKL,
FAM27C, CALR3, MIR4474, TSNAX-DISC1, DISC1, ZNF833P, ZNF823, KLF2, PTCHD3P1, LYZL1, LINC00837, COMP, MTPAP, UBA52, REX1BD, TMEM59L, FKBP8, KXD1, CRLF1, ELL, GCG, FAP, GCA, DPP4, TECR,
RAB3A, GLS, TMEM221, FSIP2, NR2C2AP, RFXANK, HAPLN4, NCAN, TM6SF2, SUGP2, TMEM161A, MEF2B, COLGALT1, BORCS8, TLK1, BORCS8-MEF2B, ZNF563, ZNF439, ANKRD44, ZNF441, WAC-AS1, AQP7P1, ITGAV, NWD1, FER1L6,
IFNA4, CPAMD8, MIR491, SH3RF2, MLLT3, LYZL2, ZNF627, MAP3K8, AP1M1, SATB2-AS1, SPATA17, BAMBI, JCAD, SATB2, KLHL26, CRTC1, IFIH1, ZNF20, CERS1, GDF1, CAVIN2, STAT4, TMEFF2, NR3C1, PDE4C,
TXNDC11, ARMC6, OR10H2, RAPGEF4, SLC39A10, ZNF878, ZNF69, CALCRL, TMEM38A, WAC, SNORA70F, MYO9B, PSMD14, ACP5, HYCC2, CFLAR, BZW1, LOC100507140, CFLAR-AS1, ZNF653, ELOF1, PRKCSH, ODAD3, CNN1, ECSIT,
ELAVL3, RGL3, EPOR, SWSAP1, MAIP1, TIMM29, YIPF2, TMED1, MIR199A1, ZNF625, ZNF44, ZNF788P, ZNF136, ZNF625-ZNF20, HACD4, TMEM205, PLPPR2, RAB3D, ANGPTL8, MAPK4, FAM74A1, NDUFA13, YJEFN3, CILP2, TSSK6,
SNN, CT45A2, SUGP1, SLC25A42, MRPL44, SERPINE2, IFNA21, IFNA7, ZNF700, IFNA10, GPD2, NR4A2, ERMN, ACVR1, SCN2A, SCN3A, GRB14, SLC38A11, MIR604, MIR938, NDUFB3, AOX1, CASP10, ORC2, STK39,
MTSS1, TYW5, MIR638, UPF1, C19orf38, CARM1, GRM8, WDR12, CARF, IFNB1, CCDC159, KANK2, IFNW1, MAU2, CT45A3, TMEM114, METTL22, ITGB1, SNORD11, NOP58, SNORD70, SNORD11B, CCDC141, OCM, AP1M2,
ZNF844, QTRT1, SLC44A2, ACVR1C, CYTIP, UPP2, SCN1A, ZNF443, COBLL1, SLC4A10, MIR4785, TBR1, SPATS2L, AOX2P, SGO2, KCTD18, NIF3L1, CLK1, PPIL3, GAS1, LOC100506834, WDSUB1, LOC200726, ADAM23, C2orf69,
MIR4748, ICA1L, FAM117B, TSPAN16, SPC24, DOCK6, LPAR2, GMIP, PBX4, ZNF682, RNF216-IT1, MIR4775, FZD5, METTL21A, CCNYL1, HECW2, ILF3-DT, GALNT5, INTS15, ZNF853, ZDHHC4, ZEB1-AS1, FIGN, FOXD4L5, CDH12,
GJD4, CASP8, TMEM237, TRAK2, STRADB, LOC494127, LINC02872, XIRP2, FSCN1, ACTB, MIR589, CD302, FBXL18, EEF1B2, SNORA41, SNORD51, MIR3130-1, MIR3130-2, DNM2, RAC1, KDELR2, GRID2IP, FAM220A, YWHAQ, CD28,
PMS2CL, ATP13A1, ZNF101, LINC00663, SLC35E1, NHSL2, LINC00838, CREM, USP42, AIMP2, FZD7, ARHGAP12, SCG2, KIF5B, SCN9A, DDX11L10, CYP4F11, C1GALT1, CCDC148-AS1, CUL2, CTSLP8, ANKRD20A1, RNF216, LOC642236, LRP2,
SPATA31E1, LOC392364, CREB1, KCNH7, WIPI2, ZNF253, MARCHF7, SUMO1, RBAKDN, RBAK, RBAK-RBAKDN, RNF216P1, NDUFS1, GCSHP3, CMKLR2, MDH1B, FASTKD2, EIF2AK1, MLST8, MIR4717, SNORD60, MIR3677, MIR3180-5, MIR940, BRICD5,
RAB26, RNPS1, DNASE1L2, E4F1, MIR4516, ECI1, PGP, NRP2, LOC652276, FLJ42627, CCDC7, CTLA4, ZNF12, OSBPL6, ICOS, MTRNR2L6, ZNF429, AP1S3, SLC29A4, SNORA64, SNHG9, SNORA10, SNORA78, RPS2, ZNF598,
NPW, SYNGR3, RNF151, MSRB1, RPL3L, NDUFB10, WDFY1, ILF3, PKP4, PMS2, DAGLB, ARHGAP26, LOC100130451, ABCB11, CTSL, CDK15, CTSL3P, ITGB6, LOC642929, CATSPERT, FLACC1, AQP7P3, SRD5A3-AS1, SRD5A3, LOC440173,
ZNF93, ZNF506, INO80D, ZDBF2, CPO, TRAF7, ABCA3, CASKIN1, PKD1, MIR1225, MIR4648, LFNG, BRAT1, AMZ1, MIR3178, ERVK13-1, NTN3, ATP6V0C, AMDHD2, TEDC2, CEMP1, TBC1D24, CCNF, ABCA17P, KCTD5,
PDPK1, CYTH3, CYP20A1, LOC100131257, NHERF2, NTHL1, ZNF90, SNORD93, TOMM7, IL6, GPNMB, NUP42, FAHD1, MEIOB, EPC1, IFNA16, GFER, HS3ST6, CCNY, MIR3177, TBL3, NOXO1, CYP4F2, ALS2, MPP4,
VWC2L-IT1, LOC100506178, RBMS1, TANK, TMEM165, PDCL2, AP5Z1, MIR4656, RADIL, PAPOLB, MIR2355, TSC2, PRSS27, SRRM2-AS1, CHST12, TTYH3, FTCDNL1, NMU, LOC100144595, ZEB1, SNRPD1, TNRC18, ABAT, HYCC1, HAGH,
LINC00254, IGFALS, SPSB3, NUBP2, NRP1, ARL6IP6, RUNX1, JPT2, MIR1270, ZNF486, BARD1, VWC2L, CLOCK, RNU6-35P, MMD2, PRSS21, PRSS33, SRRM2, PRSS41, ELOB, ZG16B, PRSS30P, FLYWCH2, GNA12, PRSS22,
ESCO1, RASL11B, ABI2, RAPH1, MIR320C1, LY75, MIR1-2, MIR133A1, GATAD2A, LY75-CD302, NAGPA-AS1, NAGPA, C16orf89, RPRM, CCDC148, STAM2, MIR4773-2, MIR4773-1, NMI, RIF1, TNFAIP6, RBM43, ARL5A, PLA2R1, PTPRD,
FOXK1, ELFN1, TNFRSF12A, HCFC1R1, CLDN9, CLDN6, MMP25, LOC100128770, BICDL2, THOC6, PAQR4, PKMYT1, KREMEN2, FLYWCH1, GREP1, MIR4449, SNORA26, DANCR, ERVMER34-1, LINC01618, ZSCAN10, STAT1, MRM2, NUDT1, LOC100132352,
ALG1, EEF2KMT, PRSS1, MIB1, KLHL7, ZNF626, SEC14L5, FLNB, PDGFRA, EME2, MRPS34, NME3, RPL23P8, LOC100134317, KLHL7-DT, SP4, UNKL, TSR3, CCDC154, GNPTG, UQCC4, DAPL1, BAIAP3, CSRNP3, TMEM196,
POLR1F, MIR3146, MAFK, TMEM184A, PSMG3, TFAMP1, INTS1, PSMG3-AS1, SOX8, IFNA17, UNCX, BAZ2B, BMPR2, MIR4655, IL32, TWIST1, FERD3L, FOXD4L3, SNX8, ZNG1E, ABHD3, C1QTNF8, PGAP1, SP8, CLCN7,
UBE2I, TMEM204, ZNF890P, LMF1, FBXL16, CCDC78, CIAO3, METRN, HAGHL, ANTKMT, CRACD, SETD6, NDRG4, GINS3, GREB1L, ZNF213, ZNF205-AS1, ZNF205, MICALL2, ZFAND2A, MMADHC, RPA3, CCL22, CYP2W1, KDR,
ARL2BP, MIR339, IQCE, OR1F2P, ZNF200, OR1F1, ZNF815P, TIGD7, PRSS54, ZNF263, ZNF75A, LINC00921, SSTR5-AS1, SSTR5, DNAI3, BCL11B, LINC00665, MAPK8IP3, CRAMP1, MIR138-2, PDE1A, PRPF40A, PRR25, GNG13, PPAT,
PAICS, AASDH, WDR24, ARL9, WFIKKN1, METTL26, MCRIP2, PSME3IP1, RSPRY1, COQ9, POLR2C, CCDC102A, DOK4, ADGRG1, ADGRG5, CCL17, CIAPIN1, RND3, SPINK2, NOA1, POLR2B, CACNA1B, COX19, MACC1-AS1, MACC1,
KIF5C, CARD11, MEFV, USB1, ZNF319, MMP15, OR2C1, MTRNR2L4, ZNF174, ZSCAN32, CFAP263, CSNK2A2, CFAP20, IFT38, C16orf90, ADGRG3, PPL, ITGB8, FLJ44511, PDGFA, TPSB2, TPSAB1, PTX4, MT3, MT4,
MT2A, MT1L, MT1M, MT1E, MT1A, MT1DP, BBS2, MT1JP, MT1F, MT1B, HERPUD1, SLC12A3, MT1X, MT1H, MT1G, MT1IP, KATNB1, CPNE2, RHBDL1, CX3CL1, MIOS, IFNA14, JMJD8, STUB1, REST,
ANKRD20A4P, LOC442497, FOXL3-OT1, EPC2, GPR146, SLX4, NLRC3, NAA60, ZNF597, FGF7P6, TUBBP5, PRKAR1B, DNAAF5, TPSD1, AMFR, NUDT21, OGFOD1, MYO3B, MIR662, IFNA5, CNOT1, DRC7, WDR90, RHOT2, CETP,
MIR3935, GNAO1-AS1, LOC283856, GNAO1, LYPD6, ROCK1, NLRC5, ADCY9, GATA6, GET4, SUN1, DECR2, ADAP1, FMNL2, HOPX, KCNJ3, TELO2, NUP93, CHTF18, MSLN, SPMAP2L, CACNB4, RAPGEF5, NHLRC4, PIGQ,
FOCAD, SLC35G3, UNC45B, ST3GAL2, SNORD111, SNORD111B, COG4, PRPS1L1, FCSK, SPMIP8, CNGB1, SF3B3, BAG1, SPINK4, LRR1, RPS29, RPL36AL, MGAT2, DNAAF2, AQP7, IFT140, NFX1, CHMP5, FAM20C, PRR35,
IGFBP7, DNAJA1, HNRNPK, QNG1, MIR7-1, SLC28A3
